Organism: Homo sapiens
Source: Enrichr library DisGeNET
Set type: genes associated with a disease
Resource: https://www.disgenet.org

Genes (11):
- CSF2 (colony stimulating factor 2)
- GNS (glucosamine (N-acetyl)-6-sulfatase)
- HGSNAT (heparan-alpha-glucosaminide N-acetyltransferase)
- IDUA (alpha-L-iduronidase)
- IGF2 (insulin like growth factor 2)
- LAMC2 (laminin subunit gamma 2)
- NAGLU (N-acetyl-alpha-glucosaminidase)
- NBAS (NBAS subunit of NRZ tethering complex)
- SCN7A (sodium voltage-gated channel alpha subunit 7)
- SGSH (N-sulfoglucosamine sulfohydrolase)
- SYP (synaptophysin)

Set: MPS III B
